# protein modification by small protein removal (GO:0070646)

Organism: Saccharomyces cerevisiae
Source: YeastEnrichr library GO Biological Process 2018
Set type: genes annotated to a Gene Ontology biological process

Genes (26):
BRE5, BRO1, CSI1, CSN9, OTU1, PCI8, RFU1, RPN11, RPN5, RRI1, RRI2, RUP1, UBI4, UBP1, UBP10, UBP15, UBP16, UBP2, UBP3, UBP5, UBP6, UBP7, UBP9, ULP1, ULP2,
YUH1
